transferrin transport (GO:0033572)
Homo sapiens, miEAA, GO Annotations indirect mature

microRNAs (315):
hsa-let-7b-5p, hsa-let-7e-5p, hsa-miR-1-3p, hsa-miR-106a-5p, hsa-miR-106b-5p, hsa-miR-1227-3p, hsa-miR-1236-3p, hsa-miR-1237-5p, hsa-miR-124-3p, hsa-miR-1251-3p, hsa-miR-1253, hsa-miR-125a-5p, hsa-miR-126-5p, hsa-miR-1275, hsa-miR-1277-5p, hsa-miR-1286, hsa-miR-1292-3p, hsa-miR-1295b-5p, hsa-miR-1299, hsa-miR-1301-3p, hsa-miR-1306-5p, hsa-miR-130a-3p, hsa-miR-130b-3p, hsa-miR-130b-5p, hsa-miR-132-5p,
hsa-miR-1321, hsa-miR-1343-5p, hsa-miR-136-5p, hsa-miR-139-3p, hsa-miR-149-3p, hsa-miR-150-5p, hsa-miR-152-5p, hsa-miR-153-5p, hsa-miR-155-5p, hsa-miR-16-5p, hsa-miR-17-3p, hsa-miR-17-5p, hsa-miR-181a-5p, hsa-miR-181b-5p, hsa-miR-181c-5p, hsa-miR-181d-5p, hsa-miR-182-3p, hsa-miR-1827, hsa-miR-1908-5p, hsa-miR-190a-3p, hsa-miR-1910-3p, hsa-miR-1912-3p, hsa-miR-1913, hsa-miR-195-3p, hsa-miR-198,
hsa-miR-199a-5p, hsa-miR-19a-3p, hsa-miR-19a-5p, hsa-miR-19b-1-5p, hsa-miR-19b-2-5p, hsa-miR-19b-3p, hsa-miR-200a-3p, hsa-miR-20a-5p, hsa-miR-20b-5p, hsa-miR-210-3p, hsa-miR-2117, hsa-miR-216a-5p, hsa-miR-216b-3p, hsa-miR-217-5p, hsa-miR-218-5p, hsa-miR-219b-3p, hsa-miR-22-3p, hsa-miR-24-3p, hsa-miR-25-5p, hsa-miR-2682-5p, hsa-miR-296-3p, hsa-miR-301a-3p, hsa-miR-301b-3p, hsa-miR-302b-5p, hsa-miR-302d-5p,
hsa-miR-302f, hsa-miR-3074-5p, hsa-miR-3125, hsa-miR-3147, hsa-miR-3149, hsa-miR-3150a-3p, hsa-miR-3150b-3p, hsa-miR-3157-5p, hsa-miR-3158-5p, hsa-miR-3173-3p, hsa-miR-3175, hsa-miR-3178, hsa-miR-3180, hsa-miR-3180-3p, hsa-miR-3180-5p, hsa-miR-3183, hsa-miR-3185, hsa-miR-3191-3p, hsa-miR-3196, hsa-miR-3197, hsa-miR-320a-3p, hsa-miR-324-3p, hsa-miR-335-5p, hsa-miR-342-3p, hsa-miR-34a-5p,
hsa-miR-34b-5p, hsa-miR-34c-5p, hsa-miR-3622a-3p, hsa-miR-3622b-3p, hsa-miR-3664-3p, hsa-miR-3666, hsa-miR-3680-3p, hsa-miR-3689d, hsa-miR-3714, hsa-miR-375-3p, hsa-miR-376a-5p, hsa-miR-377-3p, hsa-miR-378j, hsa-miR-381-3p, hsa-miR-382-5p, hsa-miR-3910, hsa-miR-3916, hsa-miR-3918, hsa-miR-3919, hsa-miR-3940-3p, hsa-miR-3978, hsa-miR-411-5p, hsa-miR-424-3p, hsa-miR-4252, hsa-miR-4270,
hsa-miR-4283, hsa-miR-4295, hsa-miR-4316, hsa-miR-4320, hsa-miR-4326, hsa-miR-4328, hsa-miR-433-5p, hsa-miR-4418, hsa-miR-4425, hsa-miR-4436b-3p, hsa-miR-4437, hsa-miR-4441, hsa-miR-4468, hsa-miR-4485-5p, hsa-miR-4488, hsa-miR-449a, hsa-miR-449b-5p, hsa-miR-449c-5p, hsa-miR-450b-3p, hsa-miR-450b-5p, hsa-miR-4524a-3p, hsa-miR-4530, hsa-miR-454-3p, hsa-miR-455-3p, hsa-miR-4632-5p,
hsa-miR-4649-3p, hsa-miR-4665-5p, hsa-miR-4670-5p, hsa-miR-4685-5p, hsa-miR-4691-3p, hsa-miR-4691-5p, hsa-miR-4697-5p, hsa-miR-4705, hsa-miR-4708-3p, hsa-miR-4711-5p, hsa-miR-4713-5p, hsa-miR-4716-3p, hsa-miR-4722-3p, hsa-miR-4722-5p, hsa-miR-4723-3p, hsa-miR-4728-5p, hsa-miR-4733-5p, hsa-miR-4738-3p, hsa-miR-4739, hsa-miR-4753-3p, hsa-miR-4756-5p, hsa-miR-4761-3p, hsa-miR-4763-5p, hsa-miR-4767, hsa-miR-4768-3p,
hsa-miR-4768-5p, hsa-miR-4779, hsa-miR-4782-5p, hsa-miR-4784, hsa-miR-4795-3p, hsa-miR-484, hsa-miR-485-3p, hsa-miR-487a-3p, hsa-miR-5011-5p, hsa-miR-503-5p, hsa-miR-5047, hsa-miR-506-3p, hsa-miR-507, hsa-miR-5089-5p, hsa-miR-509-3-5p, hsa-miR-509-5p, hsa-miR-518c-5p, hsa-miR-5197-5p, hsa-miR-519a-3p, hsa-miR-519b-3p, hsa-miR-519c-3p, hsa-miR-519d-3p, hsa-miR-520a-5p, hsa-miR-525-5p, hsa-miR-526b-3p,
hsa-miR-539-3p, hsa-miR-543, hsa-miR-544a, hsa-miR-548az-5p, hsa-miR-548t-5p, hsa-miR-553, hsa-miR-557, hsa-miR-5706, hsa-miR-574-3p, hsa-miR-597-3p, hsa-miR-6070, hsa-miR-6072, hsa-miR-6079, hsa-miR-6089, hsa-miR-6128, hsa-miR-615-3p, hsa-miR-615-5p, hsa-miR-627-5p, hsa-miR-629-3p, hsa-miR-636, hsa-miR-6499-3p, hsa-miR-6511a-5p, hsa-miR-6513-5p, hsa-miR-6515-3p, hsa-miR-6516-5p,
hsa-miR-656-3p, hsa-miR-658, hsa-miR-663a, hsa-miR-665, hsa-miR-6727-3p, hsa-miR-6728-5p, hsa-miR-6729-3p, hsa-miR-6731-5p, hsa-miR-6735-5p, hsa-miR-6747-3p, hsa-miR-6749-3p, hsa-miR-6751-5p, hsa-miR-6754-5p, hsa-miR-6758-3p, hsa-miR-6758-5p, hsa-miR-6763-5p, hsa-miR-6765-5p, hsa-miR-6769b-3p, hsa-miR-6770-5p, hsa-miR-6780a-3p, hsa-miR-6785-5p, hsa-miR-6787-5p, hsa-miR-6792-3p, hsa-miR-6794-5p, hsa-miR-6795-5p,
hsa-miR-6803-5p, hsa-miR-6807-3p, hsa-miR-6807-5p, hsa-miR-6808-5p, hsa-miR-6809-3p, hsa-miR-6809-5p, hsa-miR-6815-3p, hsa-miR-6816-5p, hsa-miR-6821-3p, hsa-miR-6821-5p, hsa-miR-6822-3p, hsa-miR-6825-5p, hsa-miR-6832-5p, hsa-miR-6833-3p, hsa-miR-6837-5p, hsa-miR-6839-5p, hsa-miR-6840-3p, hsa-miR-6846-5p, hsa-miR-6847-5p, hsa-miR-6848-5p, hsa-miR-6851-5p, hsa-miR-6856-3p, hsa-miR-6856-5p, hsa-miR-6859-5p, hsa-miR-6867-3p,
hsa-miR-6875-3p, hsa-miR-6875-5p, hsa-miR-6877-5p, hsa-miR-6879-5p, hsa-miR-6881-3p, hsa-miR-6883-5p, hsa-miR-6887-5p, hsa-miR-6891-3p, hsa-miR-6891-5p, hsa-miR-6893-5p, hsa-miR-6895-3p, hsa-miR-7-5p, hsa-miR-7109-5p, hsa-miR-711, hsa-miR-7111-3p, hsa-miR-7112-3p, hsa-miR-7154-3p, hsa-miR-760, hsa-miR-765, hsa-miR-769-3p, hsa-miR-769-5p, hsa-miR-7843-5p, hsa-miR-7845-5p, hsa-miR-7854-3p, hsa-miR-7977,
hsa-miR-8057, hsa-miR-8085, hsa-miR-873-5p, hsa-miR-875-3p, hsa-miR-877-3p, hsa-miR-9-5p, hsa-miR-924, hsa-miR-92a-1-5p, hsa-miR-92a-3p, hsa-miR-92b-5p, hsa-miR-93-5p, hsa-miR-939-5p, hsa-miR-940, hsa-miR-98-5p, hsa-miR-99a-3p
